Organism: Sus scrofa
Source: Gene Ontology annotations
Aspect: biological process
Evidence codes: IEA electronic annotation; ISS sequence or structural similarity

Genes annotated directly (3):
- TGFB1 (transforming growth factor beta 1): involved in, ISS; IEA
- TGFB3 (transforming growth factor beta 3): involved in, ISS; IEA
- TGFB2 (transforming growth factor beta 2): involved in, ISS

GO term: negative regulation of macrophage cytokine production
Any process that decreases the rate, frequency or extent of macrophage cytokine production. Macrophage cytokine production is the appearance of a chemokine due to biosynthesis or secretion following a cellular stimulus, resulting in an increase in its intracellular or extracellular levels.
Identifier: GO:0010936
Parent terms: is a negative regulation of cytokine production involved in immune response; is a regulation of macrophage cytokine production
Regulates: negatively regulates macrophage cytokine production
